Set: Indolent B cell lymphoma
Species: Homo sapiens
Database: Enrichr library Rare Diseases GeneRIF ARCHS4 Predictions
Set type: genes associated with a disease
Resource: https://www.ncbi.nlm.nih.gov/gene/about-generif

Genes (200):
KLF13, NCF2, ADCY7, ARHGAP4, ETS1, HELZ2, KDM2A, NCKAP1L, MYO1G, KDM6B, CARMIL2, PIK3AP1, CD274, LCP1, SBNO2, PPP1R18, CMTR1, WIPF1, OSCAR, IL4R, RPS6KA1, ADAR, NFKB2, DOCK2, FMNL1,
CD4, SUN2, TRIM25, NCF1C, MOB3A, LILRB2, ADGRE5, PTPN1, PPP6R1, XXBAC-BPG246D15.9, BCL3, CYTH4, ADPRH, EHD1, VASP, DUSP2, TAP1, PACS1, FGR, PSD4, LCP2, ARHGAP45, RELB, HCK, NFKB1,
PIM3, RIN3, NLRC5, GNAI2, NINJ1, THEMIS2, CSK, ISY1-RAB43, IKZF1, NBEAL2, DOCK8, FCGR2B, NADK, TRAF1, TLR8, ZC3H12A, PARP10, MX2, APOBR, ARAP1, TRAF3, TNFRSF1B, AKNA, MYO9B, TLR4,
RNF19B, PRMT2IP, IRF5, TMEM127, GRAMD1A, ELL, IL10RA, SMAP2, TFEB, APBB1IP, LAPTM5, MAN2B1, RFTN1, NCF1, LILRB3, ALOX5, TICAM1, RELT, ARHGAP27, FNBP1, CORO1A, IL17RA, ITGAX, XPO6, EHBP1L1,
FBRS, PIK3CD, GAK, MGAT1, TYK2, ZDHHC18, CRTC2, CHST11, ACSL1, PILRA, C5AR1, SASH3, AQP9, STAT6, SH3BP1, CH507-9B2.1, MSC, LGALS9, LYN, GRK2, WAS, MKNK2, STK40, PFKFB3, PLEKHO2,
NOD2, PIK3R5, HLA-E, MBD2, TNFAIP2, EFHD2, CTSS, CSF2RB, HCLS1, GPR132, DOK3, MAPKAPK2, TLR2, PPM1M, RHOG, SEPTIN9, UNC93B1, TCIRG1, ARHGEF1, ADORA2A, GMIP, STAT5B, N4BP1, SIPA1, IGF2R,
TLN1, CD53, ARHGEF2, HLA-B, SIGLEC9, IRF1, TNIP1, NCF1B, RASSF5, PTK2B, AMPD3, TNFRSF14, CCDC88B, ADGRE2, OGFR, STX11, STAT5A, OAS2, LSP1, CD37, GRK6, ICAM1, RAPGEF1, UBALD2, ADAM8,
SLC15A3, GPSM3, NFKBIE, ARHGAP30, AP5B1, CDC42SE1, TRAPPC10, HLA-A, TGFB1, ARRB2, CYTH1, WDFY4, RUNX3, LITAF, RAB35, ZNFX1, PTPN6, LILRB1, CD48, TEP1, PRKCD, GBP2, KIAA0040, PLCB2, ELF4
